# ITM2B-related cerebral amyloid angiopathy 2

Organism: Homo sapiens
Source: Rat Genome Database disease ontology annotations
Evidence codes: EXP inferred from experiment; IAGP association of genotype and phenotype

A cerebral amyloid angiopathy characterized by ataxia, intention tremor, psychosis and dementia that has material basis in an autosomal dominant mutation of the ITM2B gene on chromosome 13q14.2.

Genes annotated directly (1):
- ITM2B (integral membrane protein 2B): EXP from CTD; IAGP from ClinVar; IAGP from OMIM

Identifier: DOID:0070030
Synonyms: ADAN AMYLOIDOSIS; cerebellar ataxia, cataract, deafness, and dementia or psychosis; familial Danish dementia; FDD; heredopathia ophthalmootoencephalica; HOOE
Parent terms: is a autosomal dominant disease; is a cerebellar ataxia; is a dementia; is a cataract; is a Deafness; is a cerebral amyloid angiopathy
